Gene set: SF172
Species: Homo sapiens
Database: Harmonizome dataset Achilles Cell Line Gene Essentiality Profiles
Description: cell line derived from central nervous system (Cancer Cell Line Encyclopedia)
Set type: cell line
Association: gene-cell line associations by sensitivity of cell line to gene knockdown
Measurement: relative cell proliferation

Increased fitness (216):
ERP29, RAB11A, ADGRG6, TRNT1, MC3R, MBL2, GPM6B, NR5A1, FAF2, MYCN, MAP3K15, TMOD4, XYLB, EPHB1, ROCK1, ACAT1, SLC25A40, ZNF680, SFXN1, IKBKB, GMDS, ORM2, CABP1, EDAR, ADGRF1,
TRIM24, ZNF333, C5, IDH3B, EYS, OR7A5, TRIM17, BMPR2, ZNF792, LMNB1, RSAD1, SERPINA4, CHRFAM7A, SIRT4, ABCB5, CAB39, LILRA3, PLSCR4, SENP8, B4GALT7, CHRNB2, ALG10B, AK2, IL7, PGM3,
USP9X, MGAT1, GPR183, AFF4, SCO2, SLC45A2, PNLIPRP1, ZSCAN5A, PSME1, POC1A, ACO1, TRIP10, RCN1, SAR1B, HPS6, SLC19A2, BHLHE22, PLXNC1, ZNF257, ADI1, PTGR2, TAMALIN, NLRP3, ADAM12, TNFAIP8,
MCTS1, SLC1A5, SLC13A1, PDE12, IL12RB1, HEY2, PAQR8, PLA2G4B, EDN1, PA2G4, DHX36, BCHE, UGT1A4, SLC26A6, TXNDC5, AASDHPPT, ZNF433, AGPAT3, ZNF462, PREX1, TBX21, XPR1, PCDHB4, GIT2, RAB3A,
ITGA6, IL12A, NR4A3, INPP5D, TRPM4, DECR1, JMJD7-PLA2G4B, TNFRSF14, ZNF721, TM9SF3, POLR3G, GLP2R, FPGS, ZNF282, ARG1, H3C1, SLC2A9, ERCC6L, RP1, ATP2C2, HLA-DQA1, SERPINA6, UBXN8, BCL9L, SH3TC1,
KPNA3, NES, SYT4, IL17RB, CLK2, NF1, CCL24, ZNF273, WFIKKN2, OR2AK2, CDK10, RGS17, CYBA, MCHR1, CRMP1, CREG1, SEC23B, IKBKG, S100A13, ESX1, CNTF, HSPA4, GPR160, CHN2, ATF7,
USO1, OR1E1, TIMP3, WIF1, PPM1D, OIP5, TAF1B, PTS, KAT2A, RASA1, ZNF560, DMAC2L, HNRNPA3, IFNA8, PAX9, METRN, EHMT1, EZH2, COQ8A, SLC16A9, POU1F1, NAALAD2, INSR, INKA2, HNRNPA3P1,
XBP1, COG3, TERF1, NCOA4, MGAT2, PTGR1, ADH1B, CLXN, SAP30L, CBFB, SNX2, PTBP3, PLOD1, PLPP1, VN1R5, TDRD9, MEST, ACP6, BMP8A, SNTB2, KCMF1, MTHFD1L, UBE2F-SCLY, ZNF423, IKZF2,
AADAC, EFNA3, LZIC, SPTAN1, CCKBR, ZNF16, LMBR1, CTSB, IL20, PRKX, PSEN1, SRCAP, CKM, DDX5, USP21, SMARCA1

Decreased fitness (430):
ZNF696, TPST2, GGT3P, ARF1, SSB, ATP5F1C, ACACA, NUCKS1, CNKSR2, GRB2, HUNK, POLR2A, MTOR, TUBG1, GTPBP4, ASNS, POLR2I, ZNF738, LOC442028, NAT10, DDX51, PDE7A, PLIN3, METAP2, CHDH,
SRGAP3, ACLY, PPARD, DHX37, ZNF655, NSF, PDE6A, RPP38, POLR1B, RHEB, LARGE2, UGGT1, SPIB, ERCC2, PTDSS1, PPP1CB, FXN, COX6B1, LSM4, MMP15, RPN1, GCLM, PHAX, AHR, RARS1,
MYC, PPFIA1, KIF1C, EIF4A3, PMF1-BGLAP, CDC40, UBA1, HSPA9, COPE, KRT79, MDH1B, PSMD12, POLR2G, PSMC5, FAU, ZNF440, SLC5A11, WDR18, ALG12, NCBP1, KIR2DS2, TXNL4A, SRBD1, CRX, BUB1B,
OR52W1, CPSF2, GGT1, TIMM50, SRRM1, KIR3DS1, CYP27C1, CDC34, PLRG1, FASN, ARPC2, GRM6, MED26, PLEKHA5, OGFR, ALDOA, ATCAY, IMP4, EXOSC9, CYP21A1P, ENTPD2, ADGRE2, ARAP3, ATP2A2, KIR2DS5,
CCL5, RPL23AP64, NUCLEOLIN, SLC39A7, TOMM40, VPS11, LONP1, SF3B3, HMGCS2, TCF4, DHPS, ATP5MF-PTCD1, SRSF1, PMF1, PRSS30P, FANCD2, NACA2, POLR2E, TAF10, PTPN1, S1PR2, GBA2, CDC42, SNAPC3, OGT,
AGAP3, MMP24, SLU7, CAP1, RPL6, NDUFAF1, LARS1, WARS1, DDX24, GPS1, DGKB, POLR2D, TCOF1, RCSD1, TEAD1, DDX52, MAD2L1, AAK1, DHX15, RPL34, SUOX, ERH, TPR, DDX21, IDS,
PDCD1LG2, PRKCI, HNRNPK, NKX2-2, ABCD3, RPP25, PNPLA8, BRD4, SAFB, CD300C, PHACTR4, SNRPD1, CYP21A2, CARS1, IL1RN, EXOSC1, YAP1, RRAGC, WNT7B, RUVBL2, MFAP1, KIR2DL2, EXOSC8, SNAPC4, EIF3I,
DDOST, MC5R, SDHD, SMG1, POLR2H, BCS1L, SYT1, TP73, SAMD4B, VCP, EIF3G, CBLIF, VARS1, S1PR3, PSMB1, EGLN1, PVR, ATF4, IRX6, H2BW2, RPS6, DYNC1H1, PSMD8, TRIP13, SNRPD2,
COPA, CRYAA, NAA10, PRPF18, SPRYD7, KRR1, MYBBP1A, FUT6, RPP40, PRPF8, H2AC20, POLR2B, HNRNPM, SNAPC1, LRSAM1, RBM17, DNAJA3, SOX7, BTF3P11, C17orf75, ARHGAP29, AIFM1, DDR2, EIF2D, SGK1,
ATP6V1H, NOP16, WTAP, RPA2, ABL2, GPX3, TAS2R20, PAPSS2, EIF5B, TEAD3, ARF5, NUP205, ZNF430, EIF4E, ACVR1, SYTL2, OR4K17, IFNAR1, BCCIP, BAG1, NCBP2, RPS18, PSMB7, ZNF57, BLOC1S1,
LYN, RPS3A, DARS1, DDX18, FBXW4P1, DDB1, ZNF160, KLK12, EBNA1BP2, TIMM8A, SLC12A6, RPS27A, PTH2R, NACA, JDP2, COPB2, BBS4, MAT1A, NEDD8, PPP1R12A, KLHL4, DKC1, PSMD7, CASP6, RHBDD3,
PCBP1, CCT2, VPS26A, PSMA6, SUPT6H, PSMB2, LSM7, USPL1, RAC1, PAK1IP1, LANCL1, ELL, TPM3, KAT7, EFTUD2, ARHGEF25, RPS25, GFPT1, RIOK1, SF3A2, PCSK9, RPAP1, RUVBL1, CCT6A, EIF3E,
IRF1, RYR1, ZNF407, ZNF813, CD59, NDUFB10, SNRPG, TAS2R14, RPS15, ZNF563, HSPD1, FOXC1, C4BPB, SNW1, CAPZB, CX3CL1, POLD4, MCM4, PSMD1, SF3A1, CDK11B, H2AC4, S100A10, PSMB3, CSAD,
GTF2A2, POLR2F, CLNS1A, HNRNPC, MED12, TMPRSS4, INTS4, ARCN1, PREB, YWHAE, RIPK1, SNRPF, SENP3-EIF4A1, LRP6, DHX29, DEFB1, CAPN2, RIT1, ATG4C, SLC25A12, MYCBP2, SRP19, HSD17B12, SLC10A5, OR5M1,
UBL4A, CPA1, PGK2, PRKAA1, HS6ST3, LILRB1, RBM22, NACA4P, RAB36, RPS3, PDE3A, RPL5, PRPF19, NLN, SFPQ, ZBTB22, RPSA2, ACR, DIP2A, AFG3L2, AGPS, METTL4, ZP3, STAT3, EEF2,
SYT13, ZNF454, DIMT1, TFG, PRMT1, NAA15, SMC1A, CCNK, RPS14, SLC33A1, HIC1, RPL7, MTMR12, GPN3, ZNF490, HOMER2, SF3B1, ENO1, PSMC4, SLC39A5, ANAPC5, NUP93, NAA38, OR1B1, GJC1,
BOK, ACTB, PDLIM5, TGFB1I1, COPZ1, F11R, MRPS21, TSG101, SLC30A8, VPS13D, ZNF461, POLR2C, SMARCB1, CASP8AP2, EIF4A1, SSRP1, CHAF1A, HGS, RAB9A, XAB2, CTSG, AK3, ATP5F1EP2, ZNF77, GPSM1,
NR3C2, RPL31, EIF2B1, METAP1, FXYD1
